adrenal cortical adenoma
Caenorhabditis elegans, Alliance of Genome Resources disease annotations

An adrenal adenoma that is a benign tumor of the adrenal cortex.

Identifier: DOID:0050891
Synonyms: adrenal cortical adenomas; adrenocortical adenoma; adrenocortical adenomas; Conn's disease; Conn Adenoma; Conn adenomas
Parent terms: is a adrenal adenoma; is a Adrenal Cortex Neoplasms
Evidence codes: IEA electronic annotation

Associated genes (1):
- kin-1 (cAMP-dependent protein kinase catalytic subunit): implicated via orthology, IEA based on PRKACA (Hsa)
